BL2127 (HDAC3)
Homo sapiens, Harmonizome dataset NURSA Protein Complexes

Set type: protein complex
Association: protein-protein complex associations by identification of protein in complex recovered using IP-MS
Measurement: protein complex by immuno-precipitation followed by mass spectrometry

Genes (373):
NIBAN2, DDIT4, MLLT1, VIM, SEPTIN2, TAF10, CNOT12, DHX29, EIF4G1, RPS3A, SP1, CCT2, PKP3, TUBB1, KPNA1, GMPS, TKT, MATR3, TUBA1C, SYDE1, DNM2, ORC6, GTF3C3, HNRNPAB, NUP153,
TBL1Y, LIMCH1, H1-3, NUP155, KDM5C, PCBP1, RCOR1, RPA1, PRKDC, TRIP13, RFX3, RPS4Y1, YTHDC2, SYNCRIP, TUBB7P, TFAP4, GTF2I, SMC2, NELFB, ANXA2, MAP4, FLNA, TLN1, RPS8, RPS24,
HSP90B1, HDAC2, KIF2C, NUDC, BCAS2, PCYT1B, RUVBL2, RIN1, RFC4, EBNA1BP2, SIN3A, NPM1, HNRNPM, HDLBP, KIF23, PHGDH, TAF15, RPS7, CCT3, H1-1, CLASP1, QSER1, PFKP, GCN1, POLR2E,
DDX5, U2AF2, SLTM, PPP1R10, EPRS1, WRNIP1, SFPQ, SKI, TTF2, HLTF, POLR2A, CEP170, TUBB3, USP39, NIPBL, BAG2, RFX5, TOP2A, CNOT11, HCFC1, WDR5, MSH6, EXOSC10, EIF4A3, HNRNPH1,
RFC2, RPL27, HNRNPA3, API5, ANLN, DNM1L, RFC3, TUBA1B, SPEN, SORBS2, MBD3, RPL10A, EIF2S1, TBL1XR1, KPNA2, PUF60, MAGED2, MAX, FOXK1, PARP1, LMNA, ARHGEF2, RFC5, HELLS, TARDBP,
TOP2B, HDAC1, NELFA, POLDIP3, HSPA2, HSP90AA1, LRRC40, MLH1, WDR82, PNO1, IQGAP1, HNRNPA2B1, ACTC1, PATL1, RAVER1, MCM7, YWHAG, GPS2, EEF1A2, MSH2, HSPA1B, WNK1, PICALM, CCAR2, RPL7,
BAG3, EFTUD2, NFRKB, MED12, TOP1, USO1, PCBP3, SEPTIN9, TUBB4B, SUDS3, THRAP3, CSE1L, WIZ, ARF4, MTREX, GTF3C4, RXRB, RPL19, FEN1, DCD, CKAP5, RAD50, MED23, SMC1A, OSBPL6,
XRCC6, HNRNPH2, MAP2K2, RPL7A, JUP, SMARCAD1, TTI1, TUBA4A, TRIM28, EEF1A1, H2BC10, HNRNPD, SCAF4, CTNND1, SEC16A, UBTF, ETFDH, ZNF148, HNRNPK, NMNAT1, CHD4, DHX9, UBR5, XPO1, AKAP8L,
ARID1B, MED24, HSPA1L, KLF5, RPS25, ACTG1, HDAC3, C1orf52, TUBB6, RBM39, RPL8, ZFR, KPNB1, RIF1, TANC1, EIF2S3, SNRNP200, TBK1, DDX46, RPLP1, DNM3, TPR, TUBB2A, OTULIN, SUGP2,
SND1, CCT7, TUBA3C, SMC3, CAND1, NDRG1, PUM1, PHF8, DPF2, ANKRD11, CSNK1E, DIDO1, TUBB, C4B, ALYREF, GTF3C2, FKBP15, HSPA1A, RPS13, GATAD2A, TBL3, EIF4A2, C12orf57, FANCI, PSPC1,
TBC1D9B, DYNC1H1, TCOF1, XRCC5, DIAPH1, DDX19A, GOLGA2, CLASP2, TUBA3E, HNRNPR, NCOR1, ZSWIM8, MED12L, ACTG2, RPS18, AHNAK, CDSN, DSP, PIAS2, HSPB1, CCT5, HSP90AB1, MKI67, HSPD1, DDX52,
RPS6, PTBP1, TLE3, HSPA6, PDXDC1, RACGAP1, KIFC1, TMPO, SPTAN1, U2AF1, CNOT1, GATAD2B, HSPA5, HNRNPU, USP38, POLR2H, RPL22, UBAP2L, HNRNPA1, CHD3, RUVBL1, FOXK2, YWHAE, RPLP0, SPC25,
COPZ1, SCAF8, SPTBN1, EWSR1, DDX17, RPS3, MAD1L1, WDHD1, TLE1, ZZZ3, CNOT9, KIAA0513, CCT8, KIAA1958, SMARCA4, RPRD2, DIAPH3, CNOT3, SEPTIN7, RPS19, SLFN5, PCBP2, HSPA8, AHCTF1, BAG6,
HRNR, ABCF1, RBM25, PCYT1A, TDRD3, RFC1, B3GLCT, FIP1L1, GTF3C1, TAF9, NOLC1, SET, CDK11A, ZBTB35, RRP12, MTA2, EIF4A1, DDX3Y, KDM1A, LOC100130283, DDX6, FASN, UBE2S, H2BC17, IQGAP3,
PDCD6IP, CCT4, OSBPL3, XPO4, ZNF408, PRPF6, KHDRBS1, SNRPG, ANKRD12, NCOR2, NUMA1, SMARCC2, DDX39A, RPS2, TBL1X, CHD8, POLR1A, CNOT2, YBX1, HSPA9, HNRNPF, YEATS2, NONO
